Organism: Mus musculus
Source: CellMarker 2.0
Tissue: Presomitic mesoderm
Condition: normal

Marker genes (3):
- Msgn1 (mesogenin 1): experiment (PMID 31915384)
- Rspo3 (R-spondin 3): experiment (PMID 31915384)
- Tbx6 (T-box 6): experiment (PMID 31915384)

Cell type: Presomitic mesoderm(PSM) cell, Presomitic mesoderm
Cell Ontology: CL:0011007
Papers: In vitro characterization of the human segmentation clock. Nature 2020 (PMID 31915384)
